# GO0055012 ventricular cardiac muscle cell differentiation

Organism: Mus musculus
Source: miEAA, miRWalk GO mature

microRNAs (5):
- mmu-miR-223-3p
- mmu-miR-24-3p
- mmu-miR-26a-5p
- mmu-miR-27b-3p
- mmu-miR-7b-5p
